Organism: Mus musculus
Source: Rat Genome Database disease ontology annotations
Evidence codes: IAGP association of genotype and phenotype; ISO sequence orthology

Genes annotated directly (16):
- Cox10 (heme A:farnesyltransferase cytochrome c oxidase assembly factor 10): IAGP from MouseDO; ISO from CTD; ISO from ClinVar PMID:22592081
- Cox15 (cytochrome c oxidase assembly protein 15): ISO from CTD
- Cox20 (cytochrome c oxidase assembly protein 20): ISO from ClinVar PMID:25741868
- Cox6b1 (cytochrome c oxidase, subunit 6B1): ISO from CTD; ISO from ClinVar PMID:25741868
- Fastkd2 (FAST kinase domains 2): ISO from CTD; ISO from ClinVar PMID:25741868
- Lrpprc (leucine-rich PPR-motif containing): ISO PMID:12529507
- mt-Co1 (cytochrome c oxidase I, mitochondrial): ISO from ClinVar PMID:32906214
- mt-Co2 (cytochrome c oxidase II, mitochondrial): ISO from ClinVar PMID:10205264
- mt-Co3 (cytochrome c oxidase III, mitochondrial): ISO from ClinVar PMID:12414820
- mt-Tl1 (tRNA leucine 1, mitochondrial): ISO from ClinVar PMID:10799437
- mt-Tn (tRNA asparagine, mitochondrial): ISO from CTD; ISO from ClinVar PMID:10332045
- mt-Ts1 (tRNA serine 1, mitochondrial): ISO from CTD; ISO from ClinVar PMID:10094190
- Sco1 (SCO1 cytochrome c oxidase assembly protein): IAGP from MouseDO; ISO from CTD
- Sco2 (SCO2 cytochrome c oxidase assembly protein): IAGP from MouseDO; ISO from CTD PMID:11027508
- Surf1 (surfeit gene 1): ISO from CTD; ISO from ClinVar PMID:10443880
- Taco1 (translational activator of mitochondrially encoded cytochrome c oxidase I): ISO from CTD PMID:19503089; ISO from ClinVar PMID:28492532

Further genes annotated to more specific terms (76):
Vps13d Col6a3 mt-Nd5 Coq9 Ndufa10 mt-Th Ndufa9 Cox18 Cox5a Coa3 mt-Nd6 Ndufs7 Echs1 Pet117 Serac1 mt-Cytb mt-Ta Pcx Dld Coxfa4 Ndufs4 Fars2 mt-Ti Foxred1 mt-Nd2
Coa5 mt-Tk Ndufs2 Cox14 mt-Nd3 mt-Tv Pdha1 Cox8a mt-Nd4l Sod2 Cox16 mt-Nd1 Ndufaf6 Cox4i1 Ndufa12 Iars2 Ndufs3 Sdha Sdhc Atp5po Parl Timmdc1 Mtfmt Bcs1l Cox11
Ndufaf2 Cox6a2 Gfm1 Pyroxd2 Htra2 Ndufs1 Tpk1 Dlat Kdg4 Ankrd11 Ercc8 mt-Atp6 mt-Tw mt-Nd4 Ndufv1 mt-Atp8 Ndufaf5 Slc19a3 Pet100 Coa8 Fbxl4 Coa6 Lipt1 Atp2b2 Gfm2
Ndufs8

Disease: cytochrome-c oxidase deficiency disease
A mitochondrial metabolism disease that is characterized by deficiency of cytochrome c oxidase, myopathy, hepatomegaly, hypertrophic cardiomyopathy, lactic acidosis, and Leigh syndrome, and is caused by mutations related to oxidative phosphorylation.
Identifier: DOID:3762
Synonyms: complex IV deficiencies; complex IV deficiency; Cox Deficiencies; Cox Deficiency; cytochrome-c oxidase deficiencies; cytochrome-c oxidase deficiency
Parent terms: is a mitochondrial metabolism disease
Child terms with annotated genes: COX deficiency, infantile mitochondrial myopathy (4); mitochondrial complex IV deficiency nuclear type 23 (1); COX deficiency, benign infantile mitochondrial myopathy (25); Leigh disease (73); mitochondrial complex IV deficiency nuclear type 25 (1)
